microRNA set: NONMMUG019607
Species: Mus musculus
Database: miEAA, NPInter mature

microRNAs (1):
- mmu-miR-382-5p
